ZP4 (Homo sapiens): relations recorded in curated interaction databases

ZP4 interacts with ACR (IntAct) [PMID 15950651]; ALDOA (IntAct) [PMID 23355646]; ENO1 (IntAct) [PMID 23355646]; FURIN (HPRD) [PMID 11804956]; GAPDHS (IntAct) [PMID 23355646]; GPX4 (IntAct) [PMID 23355646]; GSTM3 (IntAct) [PMID 23355646]; ODF2 (IntAct) [PMID 23355646]; PKM (IntAct) [PMID 23355646]; TPI1 (IntAct) [PMID 23355646]; ZP1 (IntAct) [PMID 30810869]; ZP2 (IntAct) [PMID 30810869]; ZP3 (IntAct) [PMID 30810869].